Organism: Homo sapiens
Source: Harmonizome dataset GDSC Cell Line Gene Expression Profiles
Set type: cell line
Association: gene-cell line associations by differential expression of gene across cell lines
Measurement: gene expression by microarray

High expression (123):
- RIMS1 (regulating synaptic membrane exocytosis 1)
- TCEAL1 (transcription elongation factor A like 1)
- PJA2 (praja ring finger ubiquitin ligase 2)
- PEX5L (peroxisomal biogenesis factor 5 like)
- IFNGR2 (interferon gamma receptor 2)
- GRB14 (growth factor receptor bound protein 14)
- CNTNAP3B (contactin associated protein family member 3B)
- AP3B1 (adaptor related protein complex 3 subunit beta 1)
- BPGM (bisphosphoglycerate mutase)
- DHX29 (DExH-box helicase 29)
- TUT7 (terminal uridylyl transferase 7)
- NT5E (5'-nucleotidase ecto)
- CTLA4 (cytotoxic T-lymphocyte associated protein 4)
- SSR3 (signal sequence receptor subunit 3)
- CUL4B (cullin 4B)
- FOXC2 (forkhead box C2)
- ATG7 (autophagy related 7)
- DOK5 (docking protein 5)
- HAS2 (hyaluronan synthase 2)
- TEX10 (testis expressed 10)
- ACVR1 (activin A receptor type 1)
- FXYD7 (FXYD domain containing ion transport regulator 7)
- VRK2 (VRK serine/threonine kinase 2)
- LECT2 (leukocyte cell derived chemotaxin 2)
- SELENOT (selenoprotein T)
- STEAP3 (STEAP3 metalloreductase)
- TEK (TEK receptor tyrosine kinase)
- PTPN12 (protein tyrosine phosphatase non-receptor type 12)
- CRLF2 (cytokine receptor like factor 2)
- ESM1 (endothelial cell specific molecule 1)
- JAK2 (Janus kinase 2)
- IL33R (interleukin 33 receptor)
- MECR (mitochondrial trans-2-enoyl-CoA reductase)
- MOB4 (MOB family member 4, phocein)
- LTBP1 (latent transforming growth factor beta binding protein 1)
- DNAI4 (dynein axonemal intermediate chain 4)
- RGS17 (regulator of G protein signaling 17)
- DHX57 (DExH-box helicase 57)
- CUBN (cubilin)
- PALMD (palmdelphin)
- FGF5 (fibroblast growth factor 5)
- ITGA10 (integrin subunit alpha 10)
- SLC20A1 (solute carrier family 20 member 1)
- SYNJ2 (synaptojanin 2)
- TMEM131 (transmembrane protein 131)
- PRRX1 (paired related homeobox 1)
- PTK2 (protein tyrosine kinase 2)
- CXCL6 (C-X-C motif chemokine ligand 6)
- UBE2E3 (ubiquitin conjugating enzyme E2 E3)
- STC1 (stanniocalcin 1)
- GABRB1 (gamma-aminobutyric acid type A receptor subunit beta1)
- SFRP1 (secreted frizzled related protein 1)
- KRT84 (keratin 84)
- SPRED2 (sprouty related EVH1 domain containing 2)
- USP12 (ubiquitin specific peptidase 12)
- TCP11 (t-complex 11)
- SLC1A1 (solute carrier family 1 member 1)
- DYNC1I2 (dynein cytoplasmic 1 intermediate chain 2)
- SACS (sacsin molecular chaperone)
- IL25 (interleukin 25)
- ITGA2 (integrin subunit alpha 2)
- CAPRIN2 (caprin family member 2)
- GGT5 (gamma-glutamyltransferase 5)
- CFDP1 (chromatin remodeling protein CFDP1)
- ANPEP (alanyl aminopeptidase, membrane)
- NUBP1 (NUBP iron-sulfur cluster assembly factor 1, cytosolic)
- MTREX (Mtr4 exosome RNA helicase)
- IL18R1 (interleukin 18 receptor 1)
- COL13A1 (collagen type XIII alpha 1 chain)
- ASAP1 (ArfGAP with SH3 domain, ankyrin repeat and PH domain 1)
- FEZ2 (fasciculation and elongation protein zeta 2)
- TBC1D8 (TBC1 domain family member 8)
- FOXD1 (forkhead box D1)
- FRMD4A (FERM domain containing 4A)
- CAVIN3 (caveolae associated protein 3)
- LXN (latexin)
- ZBTB38 (zinc finger and BTB domain containing 38)
- DDX50 (DExD-box helicase 50)
- TCEAL9 (transcription elongation factor A like 9)
- GPR39 (G protein-coupled receptor 39)
- RIPK2 (receptor interacting serine/threonine kinase 2)
- SLC9D1 (solute carrier family 9 member D1)
- PKIG (cAMP-dependent protein kinase inhibitor gamma)
- ARSJ (arylsulfatase family member J)
- GRIA1 (glutamate ionotropic receptor AMPA type subunit 1)
- CERS2 (ceramide synthase 2)
- CDK17 (cyclin dependent kinase 17)
- ZNF7 (zinc finger protein 7)
- FEM1C (fem-1 homolog C)
- CTNNA2 (catenin alpha 2)
- THBD (thrombomodulin)
- H2BC3 (H2B clustered histone 3)
- EIF3FP2 (eukaryotic translation initiation factor 3 subunit F pseudogene 2)
- ADCY8 (adenylate cyclase 8)
- ENPEP (glutamyl aminopeptidase)
- NLGN4Y (neuroligin 4 Y-linked)
- SLC38A2 (solute carrier family 38 member 2)
- SNTB1 (syntrophin beta 1)
- SPRY2 (sprouty RTK signaling antagonist 2)
- CRYZL1 (crystallin zeta like 1)
- PDE4B (phosphodiesterase 4B)
- CAST (calpastatin)
- LIMD1 (LIM domain containing 1)
- ACOX2 (acyl-CoA oxidase 2)
- ELL2 (elongation factor for RNA polymerase II 2)
- PTPN22 (protein tyrosine phosphatase non-receptor type 22)
- TNR (tenascin R)
- TNFRSF10D (TNF receptor superfamily member 10d)
- TMED7 (transmembrane p24 trafficking protein 7)
- ZZZ3 (zinc finger ZZ-type containing 3)
- SLK (STE20 like kinase)
- FBXL2 (F-box and leucine rich repeat protein 2)
- CDC27 (cell division cycle 27)
- MTSS1 (MTSS I-BAR domain containing 1)
- MBNL1 (muscleblind like splicing regulator 1)
- NHEJ1 (non-homologous end joining factor 1)
- SSB (small RNA binding exonuclease protection factor La)
- IFT57 (intraflagellar transport 57)
- CCDC88A (coiled-coil and HOOK domain protein 88A)
- TTC1 (tetratricopeptide repeat domain 1)
- HDAC9 (histone deacetylase 9)
- IGF2BP3 (insulin like growth factor 2 mRNA binding protein 3)
- TXNDC9 (thioredoxin domain containing 9)

Low expression (277):
TSSC4, SPN, PIDD1, FAM117A, ACP2, HP, CHST8, KLHL26, HAB1, MAP2K6, MORF4L1, FRS3, ACTN2, LAMA4, COASY, CD300A, SDHA, DCLRE1C, IGHD, NFKBIE, LRCH1, CYSLTR1, CLSPN, GCAT, EHHADH,
ARL15, GDPD5, TTI1, BTG2, SIM2, PIH1D1, KCNJ13, SMARCE1, STATH, FBXW10B, TRPV1, METTL13, GFOD1, GZMA, SCN10A, CNPY3, STIM1, L3MBTL1, IFI30, TRAPPC8, OGFOD2, NARF, CDADC1, GPX2, MYLIP,
SHMT1, TDRKH, CNOT2, CSRP1, SP2, USP20, PAN2, SBNO2, WDR45B, ZXDC, DOLPP1, ADORA2A, SSBP3, PEG3, TDG, SLCO3A1, TUBB2B, IKBKE, FGF22, ARG1, PDE4C, INSR, FGF7, SNRPA1, ZBTB48,
ATP6V0A2, C2, ARFGAP1, SLC25A16, AACS, APEX2, P2RX7, ZNF160, DBT, ALS2CL, DUOX1, MIF, NIPAL3, PIGC, FOXO1, VAMP8, EXOC3, AGAP4, NDUFS6, OBSCN, DUSP8, CHCHD2, TLL2, ANAPC2, ZKSCAN3,
P2RY4, H2AC13, TNFRSF9, BMX, SDHAP1, METTL4, CLEC4A, GBF1, RAB20, NXPH4, DDX23, DCUN1D2, ADRA2C, SIDT1, FN3KRP, RAPGEFL1, ALK, CORO7, SCAF4, SNX11, HIP1R, SREBF2, FBXW12, PLA2G4B, SLC37A4,
DHX34, MAN2C1, ALOX12, ABAT, TAF11, TOR1AIP2, ROBO2, HSD17B6, ATL2, SPACA1, ZNF257, ACSL5, SSTR4, MELTF, TSSK2, CTSH, DACH1, STARD3, RAD9A, ST6GALNAC5, ZNF385D, ADIPOR2, NECAB2, PLVAP, GNG4,
NEDD9, GRM4, RPL37A, HCG4, CEP72, CCNI, BIK, PILRB, ARF5, DUSP2, TMC6, ANKRD40, GALE, OGDH, GVINP1, MRPL11, RIMBP2, TAOK1, PHKA2, ONECUT1, C1QTNF3, HPN, PKP2, ZNF672, MYO15B,
KLK3, CTNND2, AQP7, LIN7B, ZNF22, RHBDD3, DAPP1, DSPP, ZNF692, ATP2B2, PLSCR4, MPP2, CSK, CCL24, UGT2A1, TJAP1, MYL10, SNRPD3, REPS2, HTR7P1, KRT8, BPESC1, NKIRAS2, FCHO1, RAB5C,
LEF1, TRERF1, OR12D2, SLC12A8, CLUL1, PRSS16, STEAP4, CDK5RAP1, TRIM48, FSCN3, DTX2, TSPAN9, DKFZP586I1420, CAPG, GSDMB, ATP8B1, ERBB3, EGFL6, TMED3, LLGL2, PDK4, LOC284244, SERPINI2, VPS53, UBN1,
ITFG2, POLH, STXBP2, PAX5, CAMK4, ATP2A2, RNASEL, ADGRD2, SLC15A1, GSDMD, BAMBI, IGSF3, CCL5, POU3F2, TNNI3, DROSHA, GNB1L, AIP, CNDP2, L2HGDH, SRA1, PPP1R14D, TMPRSS2, COL4A6, MGC2889,
SCAMP5, DNAI2, PTPN7, HAUS2, TRIM31, LRP8, DNAH17, POLQ, PHF8, TNFAIP2, PTPN6, HTR3B, FAM53B, CREG1, HSD17B8, LAT2, IL4, CHRNA4, ASB9, CDKL2, TSR2, BMP2K, MKRN3, OPRPN, FAABTP,
ZC3H7B, TAS2R4

Gene list: HD-MY-Z
